Gene set: Mouse 208 L5 IT CTX
Species: Mus musculus
Database: Enrichr library Allen Brain Atlas 10x scRNA 2021
Set type: marker genes of a cell type
Resource: https://portal.brain-map.org/

Up-regulated or higher (12):
Hrk, Stt3b, Arhgef25, Cdyl2, Xkr6, Cd34, Wwc1, Deptor, Gm26916, Hivep1, Man2a1, Fam3c

Down-regulated or lower (7):
- Clvs1 (clavesin 1)
- Enox1 (ecto-NOX disulfide-thiol exchanger 1)
- Gng2 (guanine nucleotide binding protein (G protein), gamma 2)
- Grip1 (glutamate receptor interacting protein 1)
- Nav1 (neuron navigator 1)
- Ntrk3 (neurotrophic tyrosine kinase, receptor, type 3)
- Robo1 (roundabout guidance receptor 1)
